Organism: Mus musculus
Source: miEAA, miRWalk GO mature

microRNAs (9):
- mmu-miR-34b-5p
- mmu-miR-203-3p
- mmu-miR-136-5p
- mmu-miR-15a-5p
- mmu-miR-92a-3p
- mmu-miR-149-5p
- mmu-miR-340-5p
- mmu-miR-181a-5p
- mmu-miR-124-3p

microRNA set: GO0001738 morphogenesis of a polarized epithelium
